Organism: Mus musculus
Source: Enrichr library MGI Mammalian Phenotype 2017
Set type: genes associated with a phenotype

Genes (32):
Abca1, Adm, Aggf1, Alpl, Col1a1, Erg, Fbn1, Foxf1, Gpr4, Grin1, Heg1, Hopx, Hspg2, Inpp5d, Lmf1, Lpar4, Lpcat1, Lyz1, Mmp10, Mmut, Mrtfb, Nfe2l2, Nos3, Ntrk3, Pdgfa,
Prdx6, Ptger4, Rspo2, Slit3, Tgfb3, Timp1, Wnt7b

Gene list: MP:0001182 lung hemorrhage
